Organism: Danio rerio
Source: Gene Ontology annotations
Aspect: biological process
Evidence codes: IBA biological aspect of ancestor

Genes annotated directly (2):
- mfsd2aa: involved in, IBA
- mfsd2ab: involved in, IBA

GO term: lysophospholipid translocation
The movement of a lysophospholipid molecule from one leaflet of a membrane bilayer to the opposite leaflet.
Identifier: GO:0140329
Parent terms: is a phospholipid translocation; is a lysophospholipid transport
